Organism: Rattus norvegicus
Source: Gene Ontology annotations
Aspect: biological process
Evidence codes: ISO sequence orthology

Genes annotated directly (1):
- Btbd9 (BTB domain containing 9): acts upstream of or within, ISO

GO term: circadian sleep/wake cycle, non-REM sleep
All sleep stages in the circadian sleep/wake cycle other than REM sleep. These stages are characterized by a slowing of brain waves and other physiological functions.
Identifier: GO:0042748
Parent terms: is a circadian sleep/wake cycle process; part of circadian sleep/wake cycle, sleep
